Organism: Mus musculus
Source: Rat Genome Database disease ontology annotations
Evidence codes: EXP inferred from experiment; IEP expression pattern; ISO sequence orthology

Genes annotated directly (91):
- Abca1 (ATP-binding cassette, sub-family A member 1): severity, ISO PMID:28164591
- Abcb11 (ATP-binding cassette, sub-family B member 11): disease progression, ISO PMID:22681771 | susceptibility, ISO PMID:29755014 | treatment, ISO PMID:29091211
- Abcb1a (ATP-binding cassette, sub-family B member 1A): susceptibility, ISO PMID:26922556 | treatment, ISO PMID:29155127
- Ace (angiotensin I converting enzyme): ISO PMID:29641775 | treatment, ISO PMID:17106926; ISO PMID:27147779
- Adar (adenosine deaminase, RNA-specific): disease progression, ISO PMID:29906476 | treatment, ISO PMID:17979507; ISO PMID:19434718
- Adipoq (adiponectin, C1Q and collagen domain containing): ISO PMID:26293833
- Aicda (activation-induced cytidine deaminase): ISO PMID:20189883; ISO PMID:26219420 | disease progression, ISO PMID:26946048
- Ang (angiogenin, ribonuclease, RNase A family, 5): ISO PMID:21848603
- Apoe (apolipoprotein E): severity, ISO PMID:12143056
- Aurka (aurora kinase A): ISO PMID:20189883
- Ccl2 (C-C motif chemokine ligand 2): ISO PMID:24429361
- Ccl5 (C-C motif chemokine ligand 5): ISO PMID:15770052 | disease progression, ISO PMID:29703961 | severity, ISO PMID:12557141 | treatment, ISO PMID:15368437
- Ccnd1 (cyclin D1): ISO PMID:20189883
- Ccnd2 (cyclin D2): ISO PMID:20189883
- Ccr5 (C-C motif chemokine receptor 5): disease progression, ISO PMID:12055576 | treatment, ISO PMID:12873822
- Cd163 (CD163 antigen): exacerbates, ISO PMID:26554542
- Cd209b (CD209b antigen): disease progression, ISO PMID:24283933
- Cd226 (CD226 antigen): treatment, ISO PMID:21695691
- Cd274 (CD274 antigen): ISO PMID:18086898
- Cldn1 (claudin 1): IEP PMID:21412800 | susceptibility, ISO PMID:19674288
- Cpt1a (carnitine palmitoyltransferase 1a, liver): ISO PMID:15685545
- Crp (C-reactive protein, pentraxin-related): ISO PMID:22333691
- Ctla4 (cytotoxic T-lymphocyte-associated protein 4): treatment, ISO PMID:12696006
- Cxcl10 (C-X-C motif chemokine ligand 10): ISO PMID:31127759
- Cxcl15 (C-X-C motif chemokine ligand 15): treatment, ISO PMID:21554996
- Cyp27b1 (cytochrome P450, family 27, subfamily b, polypeptide 1): severity, ISO PMID:21145801
- Cyp2d22 (cytochrome P450, family 2, subfamily d, polypeptide 22): ISO PMID:10435724
- Foxp3 (forkhead box P3): ISO PMID:18673437
- Ggt1 (gamma-glutamyltransferase 1): severity, ISO PMID:10934805
- Gpt (glutamic pyruvic transaminase, soluble): ISO PMID:22922605
- Gpt2 (glutamic pyruvate transaminase (alanine aminotransferase) 2): ISO PMID:22922605
- Gstm1 (glutathione S-transferase, mu 1): ISO PMID:17397002
- Gstt1 (glutathione S-transferase, theta 1): ISO PMID:17397002
- H2-Aa (histocompatibility 2, class II antigen A, alpha): ISO PMID:9537846 | susceptibility, ISO PMID:8938158
- H2-Ab1 (histocompatibility 2, class II antigen A, beta 1): disease progression, ISO PMID:17489060
- H2-Eb1 (histocompatibility 2, class II antigen E beta): ISO PMID:18925312 | disease progression, ISO PMID:17489060
- H2-Pa (histocompatibility 2, P region alpha locus): disease progression, ISO PMID:24897020
- Hp (haptoglobin): ISO from CTD PMID:16597321
- Ido1 (indoleamine 2,3-dioxygenase 1): ISO PMID:25605587
- Ifna (interferon alpha complex region): EXP from CTD PMID:9058296
- Ifna2 (interferon alpha 2): ISO from CTD PMID:11454181 | treatment, ISO PMID:17881538; ISO PMID:19152412; ISO PMID:21272456; 4 more
- Ifnl2 (interferon lambda 2): disease progression, ISO PMID:21615377; ISO PMID:24355007; ISO PMID:24376784; 4 more | susceptibility, ISO PMID:24646752 | treatment, ISO PMID:23730840; ISO PMID:25283962; ISO PMID:27027531; 1 more
- Ifnl3 (interferon lambda 3): disease progression, ISO PMID:21615377; ISO PMID:24355007; ISO PMID:24376784; 2 more | susceptibility, ISO PMID:24646752 | treatment, ISO PMID:23730840; ISO PMID:25283962; ISO PMID:27027531; 1 more
- Igf2 (insulin-like growth factor 2): severity, ISO PMID:16750516
- Il10 (interleukin 10): ISO PMID:26095186; ISO PMID:29247709 | susceptibility, ISO PMID:26095186 | treatment, ISO PMID:25708446
- Il12b (interleukin 12b): severity, ISO PMID:15871664
- Il17d (interleukin 17D): severity, ISO PMID:27875997
- Il18 (interleukin 18): disease progression, ISO PMID:19740312 | treatment, ISO PMID:25198668
- Il2 (interleukin 2): treatment, ISO PMID:12673448
- Il21 (interleukin 21): ameliorates, ISO PMID:24170093
- Il27 (interleukin 27): ameliorates, ISO PMID:27221901
- Il4 (interleukin 4): ISO PMID:23591975 | treatment, ISO PMID:22594992; ISO PMID:25708446
- Il6 (interleukin 6): treatment, ISO PMID:27812403
- Isg15 (ISG15 ubiquitin-like modifier): treatment, ISO PMID:28036111
- Itgb6 (integrin beta 6): ISO from CTD PMID:18221819
- Kir3dl1 (killer cell immunoglobulin-like receptor, three domains, long cytoplasmic tail, 1): severity, ISO PMID:19470388; ISO PMID:27239111
- Klrc1 (killer cell lectin-like receptor subfamily C, member 1): ISO PMID:16322112 | treatment, ISO PMID:20550548; ISO PMID:31218578
- Klrk1 (killer cell lectin-like receptor subfamily K, member 1): disease progression, ISO PMID:21168454; ISO PMID:25148254 | treatment, ISO PMID:25965701
- Krt18 (keratin 18): disease progression, ISO PMID:22404726; ISO PMID:23820504; ISO PMID:30839434 | severity, ISO PMID:19333204
- Krt8 (keratin 8): ISO PMID:15368451
- Lep (leptin): IEP PMID:11336170
- Lepr (leptin receptor): ISO PMID:17060687
- Lgals3 (lectin, galactose binding, soluble 3): ISO PMID:20189883
- Mbl2 (mannose-binding lectin (protein C) 2): treatment, ISO PMID:18336595; ISO PMID:25956563
- Mir107 (microRNA 107): ISO PMID:24429361
- Mir122 (microRNA 122): ISO PMID:24895202
- Mir146 (microRNA 146): IEP PMID:25877355; ISO PMID:27147737
- Mir155 (microRNA 155): ISO PMID:29575671; ISO PMID:30852102
- Mir223 (microRNA 223): treatment, ISO PMID:28864162
- Mx1 (MX dynamin-like GTPase 1): exacerbates, ISO PMID:29271328 | treatment, ISO PMID:25239021
- Ncr1 (natural cytotoxicity triggering receptor 1): ISO PMID:20550548; ISO PMID:23813131 | disease progression, ISO PMID:21168454; ISO PMID:25148254 | treatment, ISO PMID:16322112; ISO PMID:21695691; ISO PMID:31218578
- Ncr3-ps (natural cytotoxicity triggering receptor 3, pseudogene): ISO PMID:20550548; ISO PMID:23813131 | disease progression, ISO PMID:21168454 | treatment, ISO PMID:16322112; ISO PMID:21695691
- Nfkb1 (nuclear factor of kappa light polypeptide gene enhancer in B cells 1, p105): disease progression, ISO PMID:26827631
- Plau (plasminogen activator, urokinase): ISO PMID:19628656
- Ppara (peroxisome proliferator activated receptor alpha): IEP PMID:15685545; ISO PMID:15685545
- Prdx5 (peroxiredoxin 5): ISO PMID:32103340
- Prf1 (perforin 1 (pore forming protein)): disease progression, ISO PMID:25148254
- Slc11a1 (solute carrier family 11 (proton-coupled divalent metal ion transporters), member 1): disease progression, ISO PMID:14960532
- Slc6a4 (solute carrier family 6 (neurotransmitter transporter, serotonin), member 4): susceptibility, ISO PMID:26609890
- Smad4 (SMAD family member 4): ISO PMID:29924446
- Spp1 (secreted phosphoprotein 1): treatment, ISO PMID:15868370
- Stat3 (signal transducer and activator of transcription 3): severity, ISO PMID:17318196
- Tlr3 (toll-like receptor 3): disease progression, ISO PMID:23220997; ISO PMID:29860675 | severity, ISO PMID:28480979 | susceptibility, ISO PMID:30321082 | treatment, ISO PMID:19674283; ISO PMID:23240626
- Tlr4 (toll-like receptor 4): ISO PMID:26095186 | susceptibility, ISO PMID:26095186
- Tlr9 (toll-like receptor 9): ISO PMID:23026026 | severity, ISO PMID:19513613
- Tnf (tumor necrosis factor): ISO PMID:9047083 | severity, ISO PMID:9440625 | treatment, ISO PMID:25708446
- Tnfrsf1a (tumor necrosis factor receptor superfamily, member 1a): treatment, ISO PMID:21152182
- Usp18 (ubiquitin specific peptidase 18): treatment, ISO PMID:28036111
- Vdr (vitamin D (1,25-dihydroxyvitamin D3) receptor): treatment, ISO PMID:27263300
- Xrcc1 (X-ray repair complementing 1): susceptibility, ISO PMID:29935355
- Zc3h12a (zinc finger CCCH type containing 12A): ISO PMID:21739451 | severity, ISO PMID:25225661

Shown not to apply (3):
- Adar : no association, ISO PMID:26911666
- Il10 : no association, ISO PMID:29247709
- Vdr : no association, ISO PMID:26725771

Disease: Chronic Hepatitis C
INFLAMMATION of the LIVER in humans that is caused by HEPATITIS C VIRUS lasting six months or more. Chronic hepatitis C can lead to LIVER CIRRHOSIS.
Identifier: DOID:9004017
Parent terms: is a hepatitis C; is a Chronic Hepatitis
